Organism: Homo sapiens
Source: Enrichr library ARCHS4 TFs Coexp
Set type: genes whose expression correlates most with the named gene across public RNA-seq samples
Resource: http://amp.pharm.mssm.edu/archs4

Genes (299):
KMT2C, MTOR, SEPTIN9, YBX1, FBXL19, TTLL3, DOT1L, MACF1, CREBBP, HTT, AP2B1, DENND11, VPS13D, HYOU1, MED12, RERE, POGZ, CCDC85C, INPPL1, SMARCC1, KDM3B, NSD2, BCL9L, SON, GTF2I,
SPINDOC, ABCC1, PCNX3, YEATS2, HNRNPL, STRN, CICP14, HERC1, SPTBN2, AFF1, DVL3, ABL1, ACIN1, ZSWIM8, ANKRD17, HUWE1, PHF12, PLCG1, CNOT3, GCN1, CIZ1, NEU3, RPTOR, MPRIP, BCOR,
KANSL1, GOLGA8A, AGO2, PACS1, NT5DC2, RBM33, PCNX1, ANKRD52, TRAF7, CAD, TAF15, SYMPK, DIDO1, KPNB1, POM121C, TNPO2, ATXN7L3, RAD23B, TRIP12, TRRAP, SMARCC2, URB1, ASXL1, INCENP, CSNK1E,
KDM4B, SOCS7, ANP32A, CHD4, BCR, IREB2, SETD1B, EEF2, MAML1, SPEN, ASH1L, SUGP2, KHSRP, PIP5K1A, SREBF2, PATL1, BCL9, NFAT5, SRCAP, HECTD4, CHD8, ATXN2L, ZNF592, UBTF, PRPF8,
EP300, NUFIP2, RPRD2, RP11-704M14.2, EP400, NUP214, ESYT2, RNF169, CHD2, ZMIZ1, GATAD2A, PIKFYVE, UTRN, WDTC1, LENG8, CUL9, ATN1, ILF3, RCOR1, UPF1, KAT6A, CCDC88C, NSD1, ADD1, UBR5,
TET3, SBF1, BAZ1B, TAOK2, PBX2, MCM3AP, NOP9, CDC42BPB, ARHGAP35, CPSF7, FBRS, GBF1, DIAPH1, POLE, ARHGEF12, GSE1, LLGL1, CDK12, DDX42, GSK3B, WASH5P, HCFC1, PKD1P1, PKD1P6, PTBP1,
TRAPPC10, SMG1, UBR4, GIGYF1, ZBTB12, NUP153, HIRA, ARID1A, MED13, RAB44, LSM14B, PTPN23, RCC2, ANKRD11, ZNF664, NR2C2, MTCL2, SUPT6H, DDX6, TCF3, ZC3H7B, LRBA, BAZ2A, PTPRS, RALGAPB,
TRIO, PDPR, MTA1, YLPM1, NUMA1, FNBP4, SIPA1L3, WNK1, LUC7L2, ASXL2, SMG7, PRR12, GPATCH8, KMT2A, SFPQ, SP1, HIPK1, SMARCD1, DNAJC13, NCOR2, KMT2B, FOXK1, SETDB1, SETD5, BLTP2,
MSI2, GNB1, ATXN7, HNRNPU, GTF3C1, AKT2, CHD3, RAI1, EIF4G1, SRF, ELK4, HNRNPUL2, TBC1D16, U2AF2, SNRNP200, TNRC18, HNRNPUL2-BSCL2, TAOK1, SF1, BAG6, LARP1, SELENON, TRIM28, ALMS1, MED13L,
DDX17, ZNF646, WIZ, ATP11A, WDR82, LDB1, UGGT1, POLR2A, SFSWAP, BPTF, HNRNPA3, SEC16A, SF3A1, TCF20, PRRC2C, KDM5C, ARID2, RBMS2, PRRC2B, DYNC1H1, ZKSCAN8, USP24, GANAB, SYNGAP1, INTS3,
CLASP1, ATXN1L, MDC1, NUP210, AKT1, PDS5A, HNRNPUL1, MARK2, HERC2, SENP3, SAMD4B, BIRC6, USP36, NEURL4, GATAD2B, MLLT6, ACACA, PIEZO1, SRRM2, NACC1, MKI67, SND1, ZMIZ2, ZZEF1, INTS1,
POM121, ANKHD1-EIF4EBP3, SMCR8, FUS, PURB, AHCTF1, CNOT1, ADAR, RP11-958N24.1, KDM2A, RP11-1212A22.1, SMARCA4, CIC, PRRC2A, UBAP2L, STRN4, BRD2, PI4KA, CABIN1, SPTAN1, SETD1A, ZFP91, SCAF1, CARM1

Set: ZNF609 human tf ARCHS4 coexpression
